RTKN (Homo sapiens): relations recorded in MSigDB transcription factor motif sets

RTKN has its expression controlled by AR; EN1; ESRRA; ETS2; FOXM1; LEF1; MAZ; MYOD1; MYOG; NHLH1; NR3C1; PAX4; PGR; PPARA; REPIN1; SP1; TCF12; TFAP4.